Organism: Canis lupus familiaris
Source: Gene Ontology annotations
Aspect: biological process
Evidence codes: IEA electronic annotation

Genes annotated directly (2):
- SLC9A8 (solute carrier family 9 member A8): involved in, IEA
- UBE3A (ubiquitin protein ligase E3A): involved in, IEA

GO term: Golgi lumen acidification
Any process that reduces the pH of the Golgi lumen, corresponding to an increase in hydrogen ion concentration.
Identifier: GO:0061795
Synonyms: Golgi apparatus lumen acidification
Parent terms: is a intracellular pH reduction
